Organism: Homo sapiens
Source: Enrichr library DisGeNET
Set type: genes associated with a disease
Resource: https://www.disgenet.org

Genes (9):
ARL6 BBS1 BBS4 CCDC28B KIF7 MKKS SDCCAG8 TMEM67 ZDHHC24

Gene list: Bardet-Biedl syndrome 1 (disorder)
